GOMF_THIOREDOXIN_DEPENDENT_PEROXIREDOXIN_ACTIVITY
Mus musculus, MSigDB 2026.2.Mm, GO molecular function

thioredoxin-dependent peroxiredoxin activity

Exact source: GO:0140824

Members (6):
- Gpx5 (glutathione peroxidase 5)
- Prdx1 (peroxiredoxin 1)
- Prdx2 (peroxiredoxin 2)
- Prdx3 (peroxiredoxin 3)
- Prdx4 (peroxiredoxin 4)
- Prdx5 (peroxiredoxin 5)
